GO term: COPII receptor activity
Species: Macaca mulatta
Database: Gene Ontology annotations
Description: Binding specifically to a substance (cargo) to deliver it to a COPII transport vesicle. Cargo receptors span a membrane (either the plasma membrane or a vesicle membrane), binding simultaneously to cargo molecules and coat adaptors, to efficiently recruit soluble proteins to nascent vesicles.
Identifier: GO:0097020
Parent terms: is a cargo receptor activity
Aspect: molecular function
Evidence codes: IBA biological aspect of ancestor; IEA electronic annotation

Genes annotated directly (2):
- SURF4 (surfeit 4): enables, IEA
- TEX261 (testis expressed 261): enables, IEA; IBA
